GO term: transforming growth factor beta receptor activity, type II
Species: Xenopus laevis
Database: Gene Ontology annotations
Description: Combining with transforming growth factor beta to initiate a change in cell activity; upon ligand binding, binds to and catalyzes the phosphorylation of a type I TGF-beta receptor.
Identifier: GO:0005026
Synonyms: type II TGF-beta receptor activity; type II TGFbeta receptor activity; type II transforming growth factor beta receptor activity
Parent terms: is a transforming growth factor beta receptor activity
Aspect: molecular function
Evidence codes: IEA electronic annotation

Genes annotated directly (3):
- tgfbr2.S (transforming growth factor beta receptor 2 S homeolog): enables, IEA
- tgfbr2l.L (transforming growth factor, beta receptor 2 like L homeolog): enables, IEA
- tgfbr2.L (transforming growth factor beta receptor 2 L homeolog): enables, IEA
